Mcl-1 messenger RNA (MCL-1 mRNA)
Therapeutic Target Database, successful target

Gene: MCL1
Synonyms: mcl1/EAT (mRNA); Induced myeloid leukemia cell differentiation protein Mcl-1 (mRNA); Bcl2-L-3 (mRNA); Bcl-2-related protein EAT/mcl1 (mRNA); Bcl-2-like protein 3 (mRNA); BCL2L3 (mRNA)
Class: mRNA target
Function: Mediates its effects by interactions with a number of other regulators of apoptosis. Isoform 1 inhibits apoptosis. Isoform 2 promotes apoptosis. Involved in the regulation of apoptosis versus cell survival, and in the maintenance of viability but not of proliferation.

Drugs by highest clinical status
Approved: Imatinib
Investigative: MCL-1-specific antisense oligonucleotide + nilotinib (AMN107); MCL-1-specific antisense oligonucleotide + midostaurin(PKC412)
